# proton-transporting two-sector ATPase complex, catalytic domain

Organism: Mus musculus
Source: Gene Ontology annotations
Aspect: cellular component
Evidence codes: IEA electronic annotation

A protein complex that forms part of a proton-transporting two-sector ATPase complex and catalyzes ATP hydrolysis or synthesis. The catalytic domain (F1, V1, or A1) comprises a hexameric catalytic core and a central stalk, and is peripherally associated with the membrane when the two-sector ATPase is assembled.

Genes annotated directly (2):
- Atp6v1e2 (ATPase, H+ transporting, lysosomal V1 subunit E2): part of, IEA
- Atp6v1e1 (ATPase, H+ transporting, lysosomal V1 subunit E1): part of, IEA

Further genes annotated to more specific terms (11):
Atp6v1a Atp6v1b1 Atp6v1b2 Atp6v1c1 Atp6v1c2 Atp6v1d Atp6v1f Atp6v1g1 Atp6v1g2 Atp6v1g3 Atp6v1h

Identifier: GO:0033178
Parent terms: is a membrane protein complex; part of proton-transporting two-sector ATPase complex
Child terms with annotated genes: proton-transporting V-type ATPase, V1 domain (13)
